complex cortical dysplasia with other brain malformations 6
Homo sapiens, Rat Genome Database disease ontology annotations

A complex cortical dysplasia with other brain malformations that has material basis in autosomal dominant inheritance of heterozygous mutation in the tubulin beta class I (TUBB) gene on chromosome 6p21.

Identifier: DOID:0090136
Synonyms: CDCBM6
Parent terms: is a autosomal dominant disease; is a complex cortical dysplasia with other brain malformations
Evidence codes: IAGP association of genotype and phenotype

Genes annotated directly (1):
- TUBB (tubulin beta class I): IAGP from ClinVar; IAGP from OMIM; IAGP from ClinVar PMID:23246003; 1 more
